Practolol Action Pathway
Rattus norvegicus, PathWhiz, Enrichment Map gene sets

Identifier: PW000646
Note: members projected from human orthologs

Genes (39):
Abcc8, Abcc9, Adrb1, Atp1a1, Atp1a2, Atp1a3, Atp1a4, Atp1b1, Atp1b2, Atp1b3, Atp2a2, Cacna1c, Cacna1g, Cacna1h, Cacna2d2, Cacnb1, Chrm2, Dlg1, Fxyd2, Hcn4, Kcna5, Kcnd3, Kcne1, Kcne2, Kcnh2,
Kcnj11, Kcnj2, Kcnj3, Kcnj4, Kcnj5, Kcnj8, Kcnk1, Kcnq1, Prkaca, Scn5a, Slc8a1, Snta1, Sntb1, Tpm2
